Transcription factor: SIX4 (SIX homeobox 4)
Species: Homo sapiens
Database: ChEA3 tissue library, adipose
Content: genes co-expressed with the factor in samples of this tissue

Co-expressed genes (300):
FAM171B ZNF229 MINAR1 ZNF497 ZNF425 KDM5B IGF2BP3 SQLE B3GNT9 DDB1 TWSG1 GPX8 TMEM263 PTPN13 KBTBD6 ZNF286A MAGED4 COPB1 COL5A2 ELOVL4 POLR3B ZMAT3 P3H1 SEC31A NIPSNAP1
ARSJ TNPO1 FSBP COPB2 TENT5A MAGED4B SMG8 SEC23A NUDT4B NUDT4P2 PCDHGB4 HACD3 BAG2 PRSS12 ALDH18A1 C14orf132 SMARCA1 MAP1A SFXN1 IGF2BP1 POPDC3 TNFRSF10B SEC61A1 HARBI1 PRMT6
SLC2A12 GXYLT2 STARD4 TRIM32 FAF2 AEN SMIM13 SAMD15 TMEM184C FKBP14 MAPK6 DZIP1 TRAM2 SLC16A1 SPATA18 XXYLT1 NCDN TMED3 UBFD1 TMTC3 TRIM37 TRAF4 FAS ZSCAN23 CCNG1
SCRN1 DPY19L1 GDF5 MAGED1 NUDT11 C6orf120 ZNF214 MINPP1 IGF2BP2 PRUNE2 VEPH1 YIPF5 DNAI3 LPAR1 POLH BCAT1 HEPH RAB23 TBC1D19 POLR3D ARMCX2 CCDC78 SNPH TLCD5 TMEM117
CHPF2 WASF1 ASCC3 PIK3R2 GPX7 FKBP10 PCDHGB1 TXLNA LRRC8E CCDC8 TCEAL7 FBXO10 F2RL2 DKK3 HIF1A POGLUT2 LTBP1 GDF11 TP53RK CPS1 SRPRB MSMO1 GPSM1 NCAM2 THSD4
SUGCT OSTC NAT14 RAB34 MORF4L2 IARS1 PHTF1 CAND1 TSPAN5 S1PR2 CAPRIN1 DUSP10 FIBIN HEATR6 SLC35B2 TM9SF1 TMEM39A FRMD5 SLC17A5 ZFP69B RDH11 ZNF771 PFKM GLB1 CPLANE2
TIGAR C14orf119 CYP51A1 FAP LMAN1 H2BC12L PTCHD4 FAM114A1 PCDH18 RP11-598P20.3 LLGL1 TIGD5 ALG2 LRRC42 SNRPN AP1S1 P3H4 OGFOD1 SLC2A10 IL17RB COL3A1 LAYN EXTL3 FOXD1 SLC35F5
SPATA31H1 THG1L SSR3 YME1L1 CDK6 SNAP47 RAP1GDS1 PCDHGA4 GALNT2 ADAM9 EDA2R DEPDC7 QPRT CDH10 ZNF132 CDKN1A CALU METAP1 SEPTIN9 ALG1 CDK15 TBL2 DCAF13 G3BP2 FZD2
PTPRK RARS1 GSR CHPF NIPA2 COL1A2 FKBP7 FADS2 NSF SLC7A11 C8orf88 GTPBP8 RHBDL1 PYCR1 BBC3 SNTB1 CUL7 CISD1 NRSN2 PARS2 SH3PXD2A SMPDL3A BEND6 ELK1 DDOST
ENOX1 WLS BZW1P2 COPG1 WEE1 SYNC USP32 SHISA4 B9D1 KDM1A SEC24D PFN2 ARSB CBX6 CDK5 EPRS1 CDKN2A TRIM46 KIAA0513 GALNT5 DNAAF2 B3GALT6 EVC RPL32P29 COPS8
CERCAM PPAT WDCP DIABLO CRABP2 RP11-977G19.10 TBPL1 ZNF668 PTK7 TUSC3 TP53BP1 SSR1 ABCE1 NCS1 ULBP3 GTF3C1 GJD3 ARMC9 PCDHGA1 PMAIP1 DDX31 ACSL3 INTS13 USP35 PHF23
ZNF610 NANP TLCD3A FAM131B CCDC74A SERPINH1 PANX1 LARS2 NF2 CTH TMEM217 IKBIP TARS1 FOCAD BLOC1S4 AL022067.1 EVA1B CKAP4 TMEM198 P4HA2 TRIM5 RP11-359E7.3 BEX3 USP22 FANCB
